Gene list: Catalytic step 2 spliceosome
Species: Homo sapiens
Database: Enrichr library Jensen COMPARTMENTS
Set type: proteins located in a subcellular compartment
Resource: http://compartments.jensenlab.org/

Genes (88):
HNRNPM, SNRPF, CRNKL1, SF3B6, PPIL1, SNW1, SART1, HNRNPF, SF3B1, MAGOHB, DHX38, PRP4K, RBMX2, DHX8, SNRPB, ESS2, SNRPE, RBM22, U2AF1, FRG1, HNRNPH1, PRPF19, MTREX, SF3B2, PPIL3,
PHF5A, SYF2, SF3A3, DDX41, SRRM1, SNRPG, PRPF6, HNRNPA1, HNRNPA2B1, SNRPA1, DDX23, EIF4A3, SLU7, SNRPB2, NRDE2, PPIE, PPWD1, CWC27, SF3A2, TFIP11, CACTIN, CDC5L, HNRNPU, RBM8A, EFTUD2,
PLRG1, LSM2, HNRNPC, CDC40, PABPC1, WDR97, HNRNPA3, GPATCH1, SRSF1, CWC22, SNRPD2, ZCCHC8, DDX5, RBMX, SNRPD1, SF3A1, HNRNPK, ALYREF, LSM3, SNRNP200, ISY1, MAGOH, LSM7, WDR83, XAB2,
SNRPN, HNRNPR, SNRNP40, ISY1-RAB43, PRPF8, RALY, AQR, BCAS2, SNRPD3, DHX35, PNN, SYNCRIP, SF3B3
